# Moyamoya disease

Organism: Rattus norvegicus
Source: Alliance of Genome Resources disease annotations
Evidence codes: IDA direct assay; IEA electronic annotation

A cerebral arterial disease characterized by constriction of certain arteries at the base of the brain. Blood flow is blocked by the constriction and also by blood clots.

Associated genes (17):
- Acta1 (actin, alpha 1, skeletal muscle): implicated via orthology, IEA based on ACT1 (Sce)
- Acta2 (actin alpha 2, smooth muscle): implicated via orthology, IEA based on ACT1 (Sce), ACTA2 (Hsa)
- Actb (actin, beta): implicated via orthology, IEA based on ACT1 (Sce)
- Actbl2 (actin, beta-like 2): implicated via orthology, IEA based on ACT1 (Sce)
- Actc1 (actin, alpha, cardiac muscle 1): implicated via orthology, IEA based on ACT1 (Sce)
- Actg1 (actin, gamma 1): implicated via orthology, IEA based on ACT1 (Sce)
- Actg1-ps4 (actin, gamma 1, pseudogene 4): implicated via orthology, IEA based on ACT1 (Sce)
- Actg1l1 (actin, gamma 1 like 1): implicated via orthology, IEA based on ACT1 (Sce)
- Actg2 (actin gamma 2, smooth muscle): implicated via orthology, IEA based on ACT1 (Sce)
- Ano1 (anoctamin 1): implicated via orthology, IEA based on ANO1 (Hsa)
- Gucy1a1 (guanylate cyclase 1 soluble subunit alpha 1): implicated via orthology, IEA based on GUCY1A1 (Hsa)
- Mir126b (microRNA 126b): implicated, IDA PMID:32644942
- Nos3 (nitric oxide synthase 3): implicated via orthology, IEA based on NOS3 (Hsa)
- Phactr1 (phosphatase and actin regulator 1): implicated via orthology, IEA based on PHACTR1 (Hsa)
- Rnf213 (ring finger protein 213): implicated via orthology, IEA based on Rnf213 (Mmu); IEA based on RNF213 (Hsa)
- RT1-CE16 (RT1 class I, locus CE16): implicated via orthology, IEA based on HLA-A (Hsa)
- Timp2 (TIMP metallopeptidase inhibitor 2): implicated via orthology, IEA based on TIMP2 (Hsa)

Identifier: DOID:13099
Synonyms: cerebrovascular Moyamoya disease; classic Moyamoya disease; Moya Moya disease; Moyamoya syndrome; MYMY; progressive intracranial arterial occlusion
Parent terms: is a carotid artery disease; is a cerebral arterial disease; is a Arterial Occlusive Diseases
